ESCRT III complex disassembly
Rattus norvegicus, Gene Ontology annotations

The disaggregation of an ESCRT III complex into its constituent components.

Identifier: GO:1904903
Parent terms: is a ESCRT complex disassembly
Aspect: biological process
Evidence codes: ISO sequence orthology

Genes annotated directly (1):
- Vps4b (vacuolar protein sorting 4 homolog B): involved in, ISO
